Organism: Mus musculus
Source: CellMarker 2.0
Tissue: Retina
Condition: normal

Marker genes (6):
- Gad1 (glutamate decarboxylase 1): experiment (PMID 30886411, 31170999, 31625146)
- Pax6 (paired box 6): experiment (PMID 30886411, 31170999, 31625146)
- Prox1 (prospero homeobox 1): experiment (PMID 28529477)
- Slc6a9 (solute carrier family 6 (neurotransmitter transporter, glycine), member 9): experiment (PMID 30886411)
- Tfap2a (transcription factor AP-2, alpha): experiment (PMID 31170999, 31625146, 35191836)
- Tfap2b (transcription factor AP-2 beta): experiment (PMID 35191836)

Cell type: Amacrine cell, Retina
Cell Ontology: CL:0000561
Papers: Prox1 Is a Marker for AII Amacrine Cells in the Mouse Retina. Frontiers in neuroanatomy 2017 (PMID 28529477) | Scalable analysis of cell-type composition from single-cell transcriptomics using deep recurrent learning. Nature methods 2019 (PMID 30886411) | Reactive microglia and IL1β/IL-1R1-signaling mediate neuroprotection in excitotoxin-damaged mouse retina. Journal of neuroinflammation 2019 (PMID 31170999) | Clarin-1 expression in adult mouse and human retina highlights a role of Müller glia in Usher syndrome. The Journal of pathology 2019 (PMID 31625146) | Diversification of multipotential postmitotic mouse retinal ganglion cell precursors into discrete types. eLife 2022 (PMID 35191836)
